Organism: Mus musculus (genes given as human orthologs)
Source: Harmonizome dataset MPO Gene-Phenotype Associations
Set type: phenotype
Association: gene-phenotype associations from phenotyping studies of knockout mice
Measurement: association by various assays depending on phenotype

Genes (41):
ALX1 ANKH BMP7 BMPER CHRD DLX2 DLX5 DLX6 ECE1 EDNRA EYA1 FGF9 FGFR1 FGFR3 FOXC2 FOXI1 FOXI3 GBX2 HECTD1 HMX1 HOXA2 ISL1 MN1 NOG OTX2
PBX1 PHEX POU3F3 POU3F4 PRKRA PRRX1 RARA RSPO2 SATB2 SCUBE1 SIX1 TBX1 TBX15 TCOF1 TGFB2 TWIST1

Gene list: abnormal temporal bone morphology
any structural anomaly of the large, irregular bone located at the base and side of the skull; consists of three parts at birth: squamous, tympanic, and petrous (Mammalian Phenotype Ontology, MP_0005272)
Link: http://www.informatics.jax.org/searches/Phat.cgi?id=MP:0005272
